# Hemiparesis

Organism: Homo sapiens
Source: Harmonizome dataset DisGeNET Gene-Phenotype Associations
Set type: phenotype
Association: gene-phenotype associations curated from genetic association studies
Measurement: genetic association by data aggregation from genome-wide association and other genetic association studies

Loss of strength in the arm, leg, and sometimes face on one side of the body. Hemiplegia refers to a complete loss of strength, whereas hemiparesis refers to an incomplete loss of strength. (Human Phenotype Ontology, HP_0001269)

Genes (80):
IRF2BPL ALAD OPA1 SUFU HLA-DQB1 NOTCH3 IL23R NID1 ENG CCR1 GBE1 TBK1 ATP1A2 KLRC4 BCHE HLA-B GNAQ TUBB2B SCN1A MT-ND1 RBPJ CYP26C1 PNPLA8 NF2 TLR4
NOTCH1 MT-ND6 MTOR SLC1A3 DOCK6 ADA2 PLAT MT-CO2 PDGFB MT-CO1 EOGT COL4A1 C4A DNM1L MT-CO3 CACNA1A MEFV COL3A1 IL10 TGFBR3 MT-CYB MMP9 BDNF IL12A TSC1
ANGPTL6 SLC2A1 WDR62 MT-ND5 FAS TSC2 TBC1D24 TREX1 SP110 ATP1A3 ERAP1 TPP2 TTR CFH RHOBTB2 GALC ARHGAP31 CFHR3 FGFR1 FAP ENPEP PDCD10 STAT4 DLL4 PRNP
RASA1 CFHR1 UBAC2 KRAS SMARCB1

Link: https://www.disgenet.org/browser/0/1/0/C0018989
